positive regulation of syncytium formation by plasma membrane fusion
Homo sapiens, Harmonizome dataset GO Biological Process Annotations

Any process that increases the frequency, rate or extent of the formation of a syncytium, a mass of cytoplasm containing several nuclei enclosed within a single plasma membrane, by the fusion of the plasma membranes of two or more individual cells. (Gene Ontology, GO_0060143)

Link: http://amigo.geneontology.org/amigo/term/GO:0060143
Set type: biological process
Association: gene-biological process associations from curated gene annotations
Measurement: association by literature curation

Genes (20):
- CXCL12 (C-X-C motif chemokine ligand 12)
- GCM1 (GCM transcription factor 1)
- CD53 (CD53 molecule)
- EHD2 (EH domain containing 2)
- FLT3LG (fms related receptor tyrosine kinase 3 ligand)
- RAPGEF3 (Rap guanine nucleotide exchange factor 3)
- ADAM9 (ADAM metallopeptidase domain 9)
- MYF6 (myogenic factor 6)
- CAMK1 (calcium/calmodulin dependent protein kinase I)
- MYOD1 (myogenic differentiation 1)
- SCGB3A1 (secretoglobin family 3A member 1)
- MAPK14 (mitogen-activated protein kinase 14)
- MYOG (myogenin)
- EHD1 (EH domain containing 1)
- TNFSF14 (TNF superfamily member 14)
- OCSTAMP (osteoclast stimulatory transmembrane protein)
- MYF5 (myogenic factor 5)
- GDF15 (growth differentiation factor 15)
- DCSTAMP (dendrocyte expressed seven transmembrane protein)
- CXCL9 (C-X-C motif chemokine ligand 9)
